Relations of Homo sapiens TRIM8 in MSigDB transcription factor motif sets, through Pathway Commons

TRIM8 has its expression controlled by ATF2; ATF3; BACH1; CEBPA; CEBPG; EBF2; ETV4; FOXC1; FOXF2; FOXJ1; FOXL1; FOXO1; FOXO3; FOXO4; FOXQ1; GCM1; HLF; HOXA5; HSF2; IRF1; JUN; LMO2; MAX; MAZ; MEF2A.
TRIM8 has its expression controlled by MYC; MYOG; NF1; NFIL3; PAX2; PAX3; PAX4; REPIN1; SMAD4; SOX9; SP1; SRY; TCF12; TCF3; TEF; TFAP4; TFCP2; UBP1; VDR; YY1; ZBTB14.